Organism: Mus musculus (genes given as human orthologs)
Source: Harmonizome dataset MPO Gene-Phenotype Associations
Set type: phenotype
Association: gene-phenotype associations from phenotyping studies of knockout mice
Measurement: association by various assays depending on phenotype

Genes (22):
ADIPOR2, ANGPTL3, ANGPTL4, APOA1, APOB, APOC3, APOE, CES1, GHR, LCAT, LPIN1, MALRD1, MGAT4B, MIR122, MOGAT2, MTTP, NR0B2, PON2, PRKAR2B, SEC14L2, SOAT2, TLR2

Gene set: decreased circulating vldl cholesterol level
reduced amount in the blood of the lipoprotein:cholesterol complex that transports triglycerides from the intestine and liver to muscle and adipose tissue (Mammalian Phenotype Ontology, MP_0005146)
Link: http://www.informatics.jax.org/searches/Phat.cgi?id=MP:0005146
